# PTGER2/3 -> Vascular Motility

Organism: Homo sapiens
Source: Enrichr library Elsevier Pathway Collection
Set type: genes taking part in a curated pathway
Resource: http://www.transgene.ru/disease-pathways/

Genes (14):
- AKT1 (AKT serine/threonine kinase 1)
- GNA12 (G protein subunit alpha 12)
- GNAS (GNAS complex locus)
- ITPR1 (inositol 1,4,5-trisphosphate receptor type 1)
- MYL9 (myosin light chain 9)
- MYLK (myosin light chain kinase)
- NOS3 (nitric oxide synthase 3)
- PDPK1 (3-phosphoinositide dependent protein kinase 1)
- PPP1R14A (protein phosphatase 1 regulatory inhibitor subunit 14A)
- PRKCA (protein kinase C alpha)
- PTGER2 (prostaglandin E receptor 2)
- PTGER3 (prostaglandin E receptor 3)
- RHOA (ras homolog family member A)
- ROCK1 (Rho associated coiled-coil containing protein kinase 1)
